Organism: Drosophila melanogaster
Source: FlyEnrichr library GO Biological Process 2018
Set type: genes annotated to a Gene Ontology biological process

Genes (11):
APP-BP1, Diap1, Nedd8, Roc1a, Roc1b, Roc2, SCCRO, SCCRO3, SCCRO4, Uba3, UbcE2M

Set: protein neddylation (GO:0045116)
